Gene set: Chronic Cervicitis
Species: Homo sapiens
Database: Harmonizome dataset DisGeNET Gene-Disease Associations
Link: https://www.disgenet.org/browser/0/1/0/C0269062
Set type: disease
Association: gene-disease associations curated from genetic association studies
Measurement: genetic association by data aggregation from genome-wide association and other genetic association studies

Genes (7):
ANGPT2, BCL2, CEBPA, MAP3K3, RIPK4, TEK, VPS51
